Organism: Drosophila melanogaster
Source: Gene Ontology annotations
Aspect: cellular component
Evidence codes: IBA biological aspect of ancestor; IEA electronic annotation; ISS sequence or structural similarity

Genes annotated directly (1):
- Eno (Enolase): part of, IEA; ISS; IBA

GO term: phosphopyruvate hydratase complex
A multimeric enzyme complex, usually a dimer or an octamer, that catalyzes the conversion of 2-phospho-D-glycerate to phosphoenolpyruvate and water.
Identifier: GO:0000015
Synonyms: enolase complex
Parent terms: is a catalytic complex; part of cytosol
